microRNA set: Colorectal Neoplasms
Species: Homo sapiens
Database: miEAA, MNDR precursor

microRNAs (12):
- hsa-mir-1972-1
- hsa-mir-203a
- hsa-mir-124-2
- hsa-mir-1184-1
- hsa-mir-486-1
- hsa-mir-451a
- hsa-mir-509-1
- hsa-mir-664a
- hsa-mir-371a
- hsa-mir-124-3
- hsa-mir-663a
- hsa-mir-151a
